GO term: U2-type prespliceosome
Species: Bos taurus
Database: Gene Ontology annotations
Description: A spliceosomal complex that is formed by association of the 5' splice site with the U1 snRNP, while the branch point sequence is recognized by the U2 snRNP. The prespliceosome includes many proteins in addition to those found in the U1 and U2 snRNPs. Commitment to a given pair of 5' and 3' splice sites occurs at the time of prespliceosome formation.
Identifier: GO:0071004
Synonyms: major prespliceosome
Parent terms: is a U2-type spliceosomal complex; is a prespliceosome
Aspect: cellular component
Evidence codes: IBA biological aspect of ancestor; IEA electronic annotation; ISS sequence or structural similarity

Genes annotated directly (2):
- SF3A1 (splicing factor 3a subunit 1): part of, ISS; IBA; IEA
- SNRPC (small nuclear ribonucleoprotein polypeptide C): part of, IEA

Genes annotated directly: part of, IBA (11):
SNRPN SNRPG LUC7L3 SF3A2 LSM7 SF3B1 LUC7L LOC107132556 PRPF40A SNRNP70 SNRPB
